GO term: microvesicle
Species: Rattus norvegicus
Database: Gene Ontology annotations
Description: An extracellular vesicle released from the plasma membrane and ranging in size from about 100 nm to 1000 nm.
Identifier: GO:1990742
Synonyms: ectosome; extracellular microvesicle
Parent terms: is a extracellular vesicle
Child terms with annotated genes: epididymosome (1)
Aspect: cellular component
Evidence codes: IEA electronic annotation; ISO sequence orthology; ISS sequence or structural similarity

Genes annotated directly (8):
- Slc30a3 (solute carrier family 30 member 3): is active in, ISO | located in, ISO
- Mir31 (microRNA 31): located in, ISO
- Syt4 (synaptotagmin 4): located in, IEA; ISO
- Defb34 (defensin beta 34): located in, ISO
- Bloc1s6 (biogenesis of lysosomal organelles complex 1 subunit 6): is active in, IEA
- Ap3d1 (adaptor related protein complex 3 subunit delta 1): is active in, IEA; ISO
- Defb1 (defensin beta 1): located in, ISS; ISO
- Defb15 (defensin beta 15): located in, ISO

Genes annotated directly: is active in, ISO (4):
- Snapin (SNAP-associated protein)
- Ap3b1 (adaptor related protein complex 3 subunit beta 1)
- Bloc1s5 (biogenesis of lysosomal organelles complex 1 subunit 5)
- Dtnbp1 (dystrobrevin binding protein 1)

Further genes annotated to more specific terms (1):
- Ppfia3 (PPFI scaffold protein A3)
